microRNA set: GO0004683 calmodulin dependent protein kinase activity
Species: Mus musculus
Database: miEAA, miRWalk GO mature

microRNAs (18):
- mmu-miR-122-5p
- mmu-miR-136-5p
- mmu-miR-145a-5p
- mmu-miR-148a-3p
- mmu-miR-148b-3p
- mmu-miR-149-5p
- mmu-miR-152-3p
- mmu-miR-190a-5p
- mmu-miR-19b-3p
- mmu-miR-219a-5p
- mmu-miR-223-3p
- mmu-miR-24-3p
- mmu-miR-30e-5p
- mmu-miR-340-5p
- mmu-miR-425-5p
- mmu-miR-541-5p
- mmu-miR-758-3p
- mmu-miR-7b-5p
